Organism: Homo sapiens
Source: HGNC gene groups

Members (2):
- PSKH1
- PSKH2

Gene group: Protein serine kinase H family (PSKH)
The protein serine kinase H family are members of the calcium/calmodulin-dependent kinase (CAMK) clade of serine/threonine kinases. PSKH1 is an active kinase with a crucial role in kidney development. PSKH2 is closely related to PSKH1 but has an Asn rather than Asp residue at the active site and is likely to be a pseudokinase. References: PMID:39964718, PMID:32053275.
Identifier: HGNC group 3449
Parent terms: subgroup of CAMK kinase families
